TRIPHENYLTIN CHLORIDE
Homo sapiens, DSigDB

Evidence: PubChem bioassay activity

Targets (1):
- NFE2L2 (NFE2 like bZIP transcription factor 2): Potency 0.4856 uM
